Phenotype: Hair shafts flattened at irregular intervals and twisted through 180 degrees about their axes
Species: Homo sapiens
Database: Human Phenotype Ontology gene annotations
Identifier: HP:0003329
Parent terms: is a Abnormal hairshaft morphology

Genes with this phenotype in their diseases (1):
- BCS1L (BCS1 ubiquinol-cytochrome c reductase complex chaperone): Bjornstad syndrome (OMIM:262000)
